Organism: Homo sapiens
Source: Probes & Drugs

Targets (7):
- NOS3 (nitric oxide synthase 3): cellular pActivity 4.58
- KCNH2 (potassium voltage-gated channel subfamily H member 2): biochemical pActivity 4.92
- NOS2 (nitric oxide synthase 2): biochemical pActivity 7.96; cellular pActivity 7.96
- CYP3A4 (cytochrome P450 family 3 subfamily A member 4): biochemical pActivity 5.16
- NOS1 (nitric oxide synthase 1): cellular pActivity 5.64
- CYP2C9 (cytochrome P450 family 2 subfamily C member 9): biochemical pActivity 4.48
- CYP2C19 (cytochrome P450 family 2 subfamily C member 19): biochemical pActivity 4.89

Compound: CHEMBL522771
